# Breast_Modlich04_19genes

Organism: Homo sapiens
Source: GeneSigDB
Tissue: Breast
Study organism: Human
Platform: affy_U133Plus2
Source paper: PMID 15475428, Table21

Table 2. A list of the top 19 genes associated with EC/ET exposure NOTE. The table presents genes that show statistically significant pre-post chemotherapy differences in expression levels for 25 breast cancer patients. (cDNA array data was obtained with Clontech filters).

Genes (18):
- UGP2 (UDP-glucose pyrophosphorylase 2)
- SLC25A5 (solute carrier family 25 member 5)
- GAS6 (growth arrest specific 6)
- RPL13A (ribosomal protein L13a)
- NTHL1 (nth like DNA glycosylase 1)
- FANCG (FA complementation group G)
- IFI30 (IFI30 lysosomal thiol reductase)
- PTP4A1 (protein tyrosine phosphatase 4A1)
- GDF15 (growth differentiation factor 15)
- COL6A1 (collagen type VI alpha 1 chain)
- CDKN1A (cyclin dependent kinase inhibitor 1A)
- BTG2 (BTG anti-proliferation factor 2)
- BSG (basigin (Ok blood group))
- JUN (Jun proto-oncogene, AP-1 transcription factor subunit)
- IMPDH2 (inosine monophosphate dehydrogenase 2)
- LIG1 (DNA ligase 1)
- TYMS (thymidylate synthetase)
- DSP (desmoplakin)
